Organism: Homo sapiens
Source: DisGeNET, curated associations
Class: Disease or Syndrome

Associated genes (15):
- BIN1 (bridging integrator 1): score 0.53; CTD, ORPHANET; 1 papers
- RYR1 (ryanodine receptor 1): score 0.50; CTD, ORPHANET; 2 papers
- DNM2 (dynamin 2): score 0.31; CTD; 1 papers
- ACTA1 (actin alpha 1, skeletal muscle): score 0.30; CTD; 0 papers
- MTM1 (myotubularin 1): score 0.30; CTD; 1 papers
- MYH7 (myosin heavy chain 7): score 0.30; CTD; 0 papers
- STIM1 (stromal interaction molecule 1): score 0.30; CTD; 0 papers
- TPM2 (tropomyosin 2): score 0.30; CTD; 0 papers
- TPM3 (tropomyosin 3): score 0.30; CTD; 0 papers
- TTN (titin): score 0.30; ORPHANET; 1 papers
- SPEG (striated muscle enriched protein kinase): score 0.30; ORPHANET; 1 papers
- SELENON (selenoprotein N): score 0.30; CTD; 0 papers
- MTMR14 (myotubularin related protein 14): score 0.30; CTD; 0 papers
- ORAI1 (ORAI calcium release-activated calcium modulator 1): score 0.30; CTD; 0 papers
- CCDC78 (coiled-coil domain containing 78): score 0.30; CTD; 0 papers

Disease: Autosomal Recessive Centronuclear Myopathy
UMLS: C3645536
